Nonsyndromic Deafness
Homo sapiens, Enrichr library DisGeNET

Set type: genes associated with a disease
Resource: https://www.disgenet.org

Genes (90):
ACTG1, ALG10, BSND, CD164, CDAN1, CDC14A, CDH23, CEACAM16, CIB1, CIB2, CLIC5, COCH, COL11A2, COL4A6, CRYM, CSTB, DCDC2, DFNA24, DFNA30, DFNA59, DFNB13, DFNB65, DIAPH1, DMXL2, ELMOD3,
ESPN, ESRRB, EYA4, GIPC3, GJA1, GJB2, GJB3, GJB6, GJC3, GPSM2, GRXCR1, GSDME, ILDR1, KARS1, KCNJ10, KCNQ4, LHFPL5, LRTOMT, MARVELD2, MCM2, MLRL, MSX1, MYH14, MYO15A, MYO1A,
MYO6, MYO7A, NARS2, NLRP3, NR4A2, OSBPL2, OTOF, PCDH15, PJVK, PNPT1, POU3F4, POU4F3, PRPS1, PTGDS, PTPRQ, RAI1, RDX, SIX1, SLC17A8, SLC26A4, SMPX, STRC, TBC1D24, TECTA, TGFA,
TGFB3, TIMM8A, TJP2, TMC1, TMEM132E, TMIE, TMPRSS3, TNC, TPRN, TRIOBP, UCN, USH1C, USH2A, WFS1, WHRN
